Organism: Danio rerio
Source: FishEnrichr library GO Biological Process 2018
Set type: genes annotated to a Gene Ontology biological process

Genes (13):
abhd3, apoa4a, apoa4b, crls1, gpcpd1, pla2g4aa, pla2g4ab, pla2g4f, si:ch73-55i23, si:dkey-7f3, zgc:101699, zgc:162608, zgc:77375

Set: glycerophospholipid metabolic process (GO:0006650)
